Organism: Mus musculus
Source: miEAA, GO Annotations indirect mature

microRNAs (46):
- mmu-miR-24-3p
- mmu-miR-466a-3p
- mmu-miR-466n-3p
- mmu-miR-466e-3p
- mmu-miR-340-5p
- mmu-miR-669c-3p
- mmu-miR-3473d
- mmu-miR-3572-3p
- mmu-miR-3470b
- mmu-miR-541-5p
- mmu-miR-7013-3p
- mmu-miR-467g
- mmu-miR-674-5p
- mmu-miR-26a-5p
- mmu-miR-7217-5p
- mmu-miR-467e-3p
- mmu-miR-466q
- mmu-miR-185-5p
- mmu-miR-741-3p
- mmu-miR-466d-3p
- mmu-miR-30e-5p
- mmu-miR-467b-3p
- mmu-miR-1a-3p
- mmu-miR-324-3p
- mmu-miR-882
- mmu-miR-297b-3p
- mmu-miR-758-3p
- mmu-miR-200a-3p
- mmu-miR-297c-3p
- mmu-miR-15a-5p
- mmu-miR-124-3p
- mmu-miR-223-3p
- mmu-miR-467d-3p
- mmu-miR-190a-5p
- mmu-miR-3473a
- mmu-miR-3087-3p
- mmu-miR-181a-5p
- mmu-miR-466f-3p
- mmu-miR-668-3p
- mmu-miR-9-5p
- mmu-miR-467c-3p
- mmu-miR-141-3p
- mmu-miR-568
- mmu-miR-301b-3p
- mmu-miR-19b-3p
- mmu-miR-467f

microRNA set: actin filament-based movement (GO:0030048)
